Organism: Homo sapiens
Source: CellMarker 2.0
Tissue: Peripheral blood
Condition: normal

Marker genes (3):
- CD4 (CD4 molecule): experiment (PMID 31552044)
- CCR7 (C-C motif chemokine receptor 7): experiment (PMID 31552044)
- CD3: experiment (PMID 31552044)

Cell type: Cancer cell, Peripheral blood
Cell Ontology: CL:0001064
Papers: Flow Cytometric-Based Analysis of Defects in Lymphocyte Differentiation and Function Due to Inborn Errors of Immunity. Frontiers in immunology 2019 (PMID 31552044)
